# smooth muscle cell migration

Organism: Canis lupus familiaris
Source: Gene Ontology annotations
Aspect: biological process
Evidence codes: IBA biological aspect of ancestor; IEA electronic annotation; ISS sequence or structural similarity

The orderly movement of a smooth muscle cell from one site to another, often during the development of a multicellular organism.

Genes annotated directly (4):
- A0A8I3MXZ2: involved in, IBA; IEA
- AAMP (angio associated migratory cell protein): involved in, ISS; IBA; IEA
- DDR1 (discoidin domain receptor tyrosine kinase 1): involved in, IEA
- PLAT (plasminogen activator, tissue type): involved in, IBA; IEA

Further genes annotated to more specific terms (2):
DDIT3, PDGFRB

Identifier: GO:0014909
Parent terms: is a muscle cell migration
Child terms with annotated genes: smooth muscle cell chemotaxis (1); vascular associated smooth muscle cell migration (1)
